MetaSig Mit100gene gene enrichment
Homo sapiens, Enrichr library Enrichr Users Contributed Lists 2020

Set type: gene lists contributed by users
Resource: https://maayanlab.cloud/Enrichr

Genes (93):
- UBE2F (ubiquitin conjugating enzyme E2 F (putative))
- DDX19A (DEAD-box helicase 19A)
- AGER (advanced glycosylation end-product specific receptor)
- PDHB (pyruvate dehydrogenase E1 subunit beta)
- RIOK2 (RIO kinase 2)
- TIMM50 (translocase of inner mitochondrial membrane 50)
- GCSH (glycine cleavage system protein H)
- PURB (purine rich element binding protein B)
- CTU1 (cytosolic thiouridylase subunit 1)
- AKT1S1 (AKT1 substrate 1)
- INF2 (inverted formin 2)
- IKBKE (inhibitor of nuclear factor kappa B kinase subunit epsilon)
- PRIMA1 (proline rich membrane anchor 1)
- ELAC1 (elaC ribonuclease Z 1)
- RPS10 (ribosomal protein S10)
- MRPS12 (mitochondrial ribosomal protein S12)
- PRR7 (proline rich 7, synaptic)
- DPH2 (diphthamide biosynthesis 2)
- PPIB (peptidylprolyl isomerase B)
- MRPL44 (mitochondrial ribosomal protein L44)
- TIMM13 (translocase of inner mitochondrial membrane 13)
- HEATR1 (HEAT repeat containing 1)
- SLC33A2 (solute carrier family 33 member 2)
- TMCC3 (transmembrane and coiled-coil domain family 3)
- CYB561D1 (cytochrome b561 family member D1)
- PTRH2 (peptidyl-tRNA hydrolase 2)
- NACA (nascent polypeptide associated complex subunit alpha)
- EIF3M (eukaryotic translation initiation factor 3 subunit M)
- MIEN1 (migration and invasion enhancer 1)
- RPL29 (ribosomal protein L29)
- TTC36 (tetratricopeptide repeat domain 36)
- RPL36 (ribosomal protein L36)
- PARL (presenilin associated rhomboid like)
- RHOQ (ras homolog family member Q)
- JAGN1 (jagunal vesicle mediated transporter 1)
- CLNK (cytokine dependent hematopoietic cell linker)
- KRT15 (keratin 15)
- EIF3I (eukaryotic translation initiation factor 3 subunit I)
- XAB2 (XPA binding protein 2)
- DDX28 (DEAD-box helicase 28)
- TRPT1 (tRNA phosphotransferase 1)
- NIT2 (nitrilase family member 2)
- TRPM4 (transient receptor potential cation channel subfamily M member 4)
- RPL6 (ribosomal protein L6)
- MRPL36 (mitochondrial ribosomal protein L36)
- HCLS1 (hematopoietic cell-specific Lyn substrate 1)
- HAGHL (hydroxyacylglutathione hydrolase like)
- TMEM219 (transmembrane protein 219)
- CUEDC2 (CUE domain containing 2)
- PREP (prolyl endopeptidase)
- YRDC (yrdC N6-threonylcarbamoyltransferase domain containing)
- RABGGTB (Rab geranylgeranyltransferase subunit beta)
- RPUSD4 (RNA pseudouridine synthase D4)
- NDUFA7 (NADH:ubiquinone oxidoreductase subunit A7)
- JADE2 (jade family PHD finger 2)
- DYRK1B (dual specificity tyrosine phosphorylation regulated kinase 1B)
- PLOD3 (procollagen-lysine,2-oxoglutarate 5-dioxygenase 3)
- APPBP2 (amyloid beta precursor protein binding protein 2)
- SRPRB (SRP receptor subunit beta)
- NPRL3 (NPR3 like, GATOR1 complex subunit)
- WDR3 (WD repeat domain 3)
- HSPBP1 (HSPA (Hsp70) binding protein 1)
- MRTO4 (MRT4 homolog, ribosome maturation factor)
- RTKN (rhotekin)
- VPS37A (VPS37A subunit of ESCRT-I)
- RRP12 (ribosomal RNA processing 12 homolog)
- HSPA12B (heat shock protein family A (Hsp70) member 12B)
- GOSR2 (golgi SNAP receptor complex member 2)
- MRPS18B (mitochondrial ribosomal protein S18B)
- GPR151 (G protein-coupled receptor 151)
- EXOSC4 (exosome component 4)
- TRUB2 (TruB pseudouridine synthase family member 2)
- RPL7 (ribosomal protein L7)
- CPNE9 (copine family member 9)
- TACO1 (translational activator of cytochrome c oxidase I)
- TMEM167B (transmembrane protein 167B)
- NCOA4 (nuclear receptor coactivator 4)
- APRT (adenine phosphoribosyltransferase)
- PPARA (peroxisome proliferator activated receptor alpha)
- MRPL41 (mitochondrial ribosomal protein L41)
- PTGES2 (prostaglandin E synthase 2)
- ALDH1B1 (aldehyde dehydrogenase 1 family member B1)
- ZBTB40 (zinc finger and BTB domain containing 40)
- SLC45A4 (solute carrier family 45 member 4)
- DNAJC18 (DnaJ heat shock protein family (Hsp40) member C18)
- COX5B (cytochrome c oxidase subunit 5B)
- SARM1 (sterile alpha and TIR motif containing 1)
- COPZ1 (coat protein complex I subunit zeta 1)
- ASIC4 (acid sensing ion channel subunit family member 4)
- PEMT (phosphatidylethanolamine N-methyltransferase)
- PPFIA3 (PPFI scaffold protein A3)
- OST4 (oligosaccharyltransferase complex subunit 4, non-catalytic)
- TNFRSF21 (TNF receptor superfamily member 21)
